dendritic spine
Xenopus tropicalis, Gene Ontology annotations

A small, membranous protrusion from a dendrite that forms a postsynaptic compartment, typically receiving input from a single presynapse. They function as partially isolated biochemical and an electrical compartments. Spine morphology is variable:they can be thin, stubby, mushroom, or branched, with a continuum of intermediate morphologies. They typically terminate in a bulb shape, linked to the dendritic shaft by a restriction. Spine remodeling is though to be involved in synaptic plasticity.

Identifier: GO:0043197
Synonyms: dendrite spine
Parent terms: is a neuron spine; is a postsynapse; part of dendrite
Child terms with annotated genes: dendritic spine membrane (9)
Aspect: cellular component
Evidence codes: IBA biological aspect of ancestor; IEA electronic annotation; ISS sequence or structural similarity

Genes annotated directly (1):
- fmr1 (fragile X messenger ribonucleoprotein 1): located in, ISS; IEA

Genes annotated directly: located in, IEA (21):
tenm2 palm abhd17c rph3a cttn homer1 pten nos1 pdlim4 gpm6a abhd17b abr palmd nr1d1 strn sorcs2 cttnbp2 adgrb1 farp1 abhd17a bcr

Genes annotated directly: located in, IEA | is active in, IBA (6):
frmpd4, shank2, arhgap44, ophn1, shank3, kcnd2

Genes annotated directly: is active in, IBA (20):
tanc2 lzts1 gria4 apba3 kcna4 gria3 grid1 lzts3 shank1 gria1 sez6 rhoa grik5l grid2 gria2 kcnd1 kcnd3 apba2 ntrk2 apba1

Further genes annotated to more specific terms (9):
shisa9, gper1, shisa7, trpv1, clcn2, dagla, shisa8, atp6ap2, shisa6
